Tonsil-L2-DZ Sphase
Homo sapiens, Enrichr library Azimuth 2023

Set type: marker genes of a cell type
Resource: https://azimuth.hubmapconsortium.org/

Genes (9):
- AURKAIP1 (aurora kinase A interacting protein 1)
- CAMTA1 (calmodulin binding transcription activator 1)
- CPTP (ceramide-1-phosphate transfer protein)
- GNB1 (G protein subunit beta 1)
- ICMT (isoprenylcysteine carboxyl methyltransferase)
- MRPL20 (mitochondrial ribosomal protein L20)
- NADK (NAD kinase)
- PHF13 (PHD finger protein 13)
- THAP3 (THAP domain containing 3)
